organelle transport along microtubule
Homo sapiens, Harmonizome dataset GO Biological Process Annotations 2023

The directed movement of an organelle along a microtubule, mediated by motor proteins. This process begins with the attachment of an organelle to a microtubule, and ends when the organelle reaches its final destination. (Gene Ontology, GO_0072384)

Link: http://amigo.geneontology.org/amigo/term/GO_0072384
Set type: biological process
Association: gene-biological process associations from curated gene annotations
Measurement: association by literature curation

Genes (40):
- APEX1 (apurinic/apyrimidinic endodeoxyribonuclease 1)
- ARHGAP21 (Rho GTPase activating protein 21)
- BICD1 (BICD cargo adaptor 1)
- BICD2 (BICD cargo adaptor 2)
- BICDL1 (BICD family like cargo adaptor 1)
- BICDL2 (BICD family like cargo adaptor 2)
- BLOC1S1 (biogenesis of lysosomal organelles complex 1 subunit 1)
- BLOC1S2 (biogenesis of lysosomal organelles complex 1 subunit 2)
- BORCS5 (BLOC-1 related complex subunit 5)
- BORCS6 (BLOC-1 related complex subunit 6)
- BORCS7 (BLOC-1 related complex subunit 7)
- BORCS8 (BLOC-1 related complex subunit 8)
- CDC42 (cell division cycle 42)
- CDR2L (cerebellar degeneration related protein 2 like)
- CLN3 (CLN3 lysosomal/endosomal transmembrane protein, battenin)
- COPG1 (coat protein complex I subunit gamma 1)
- COPG2 (coat protein complex I subunit gamma 2)
- DYNC1I1 (dynein cytoplasmic 1 intermediate chain 1)
- FBXW11 (F-box and WD repeat domain containing 11)
- HTT (huntingtin)
- KIF28P (kinesin family member 28, pseudogene)
- KIF5B (kinesin family member 5B)
- KXD1 (KxDL motif containing 1)
- LRPPRC (leucine rich pentatricopeptide repeat containing)
- MAP1S (microtubule associated protein 1S)
- MAPT (microtubule associated protein tau)
- NDE1 (nudE neurodevelopment protein 1)
- NDEL1 (nudE neurodevelopment protein 1 like 1)
- PAFAH1B1 (platelet activating factor acetylhydrolase 1b regulatory subunit 1)
- PEX14 (peroxisomal biogenesis factor 14)
- RAB1A (RAB1A, member RAS oncogene family)
- RAB6A (RAB6A, member RAS oncogene family)
- RHOT1 (ras homolog family member T1)
- RHOT2 (ras homolog family member T2)
- SNAPIN (SNAP associated protein)
- TMEM201 (transmembrane protein 201)
- TRAK1 (trafficking kinesin protein 1)
- TRAK2 (trafficking kinesin protein 2)
- UBB (ubiquitin B)
- UXT (ubiquitously expressed prefoldin like chaperone)
